Gene list: Adipose-L2-hMono2
Species: Homo sapiens
Database: Enrichr library Azimuth 2023
Set type: marker genes of a cell type
Resource: https://azimuth.hubmapconsortium.org/

Genes (9):
- MTSS1 (MTSS I-BAR domain containing 1)
- PAG1 (phosphoprotein membrane anchor with glycosphingolipid microdomains 1)
- POU2F2 (POU class 2 homeobox 2)
- HCK (HCK proto-oncogene, Src family tyrosine kinase)
- TCF7L2 (transcription factor 7 like 2)
- TBXAS1 (thromboxane A synthase 1)
- SLC11A1 (solute carrier family 11 member 1)
- ADGRE2 (adhesion G protein-coupled receptor E2)
- LST1 (leukocyte specific transcript 1)
